# epiphyseal cluster

Organism: Danio rerio
Source: Alliance of Genome Resources curated wild-type expression
Aspect: zebrafish anatomy

Early-developing neuronal cluster of the epiphysis.  By 24 hpf the pioneer axon of the dorsoventral diencephalic tract (DVDT) has arisen from the ec and grown ventrally. As this axon encounters axons of the TPOC, it makes a near-90 rostral turn and grows rostrally among axons of the TPOC growing in the opposite direction.

Genes expressed here (2):
- atp6v0cb (ATPase H+ transporting V0 subunit cb): (Pharyngula:Prim-5, RNA in situ) PMID:20839327
- celsr3 (cadherin, EGF LAG seven-pass G-type receptor 3): (Segmentation:26+ somites, RNA in situ) PMID:35213071; (Pharyngula:Prim-5, RNA in situ) PMID:35213071

Identifier: ZFA:0007004
Synonyms: ec
Parent terms: is a anatomical entity; is a portion of tissue; part of epiphysis
